Organism: Caenorhabditis elegans
Source: GTRD 18.06
Method: at least one ChIP-seq meta-cluster of the factor in the promoter, -1000 to +100 bp from the transcription start site

Bound genes (121):
21ur-10431, 21ur-10615, 21ur-1067, 21ur-10811, 21ur-11557, 21ur-12080, 21ur-12496, 21ur-12798, 21ur-12852, 21ur-13, 21ur-13467, 21ur-13889, 21ur-13952, 21ur-13958, 21ur-14252, 21ur-14864, 21ur-15083, 21ur-15103, 21ur-1984, 21ur-2469, 21ur-2749, 21ur-3242, 21ur-3250, 21ur-3774, 21ur-4681,
21ur-4757, 21ur-4887, 21ur-4917, 21ur-5733, 21ur-5873, 21ur-7204, 21ur-8108, 21ur-8325, 21ur-9242, 21ur-9413, 21ur-9418, aat-4, act-1, adbp-2, aprt-1, atic-1, B0507.3, C07C7.3, C08E8.12, C17G10.12, C52E2.2, chca-1, ckc-1, clc-1, cld-1,
clec-62, clec-63, clec-78, cpr-3, cpz-1, dod-21, ent-4, F07A11.5, F10D2.8, F10F2.10, F14E5.7, F16G10.6, F21F8.6, F22E5.17, F27E5.9, F32H2.13, F48C11.6, F49H6.5, F49H6.8, F54E2.1, faah-3, fbxa-3, fbxc-19, fbxc-29, gda-1,
gst-22, hpo-13, ipla-7, K03B8.17, K04F10.1, K08H2.10, linc-60, linc-69, lys-8, M01H9.4, M01H9.9, madf-6, nas-19, nhr-8, pcp-2, pcp-3, pfas-1, pie-1, prk-2, psa-3, R02D5.16, R02D5.17, R02D5.20, R03E9.6, R09H10.5,
srr-4, srw-86, srz-62, T04C12.16, T07D3.2, T07D3.9, T10B5.7, T13A10.1, T19D12.2, T23G4.127, T24E12.13, twk-33, ugt-64, Y41E3.1, Y51A2D.13, Y53G8AL.3, Y57A10A.13, Y57A10A.14, Y68A4B.3, ZC250.9, ZK546.18

Factor: tlp-1 (Zinc finger protein tlp-1)
